# HCC1954

Organism: Homo sapiens
Source: Harmonizome dataset Klijn et al., Nat. Biotechnol., 2015 Cell Line Gene Expression Profiles
Set type: cell line
Association: gene-cell line associations by differential expression of gene across cell lines
Measurement: gene expression by RNA-seq

High expression (698):
TMED7, TRIP13, BRD9, PUM3, STK3, EMC2, MAPK9, YWHAZ, TMED7-TICAM2, CLTRN, UIMC1, ZNF346, ANKRD49, TRIM41, STARD3, SNORD96A, NSD1, CEP72, ORMDL3, GRB7, INTS8, AZIN1, CDC37L1, FEM1C, GSDMB,
MEAK7, PLPP6, EIF3H, MRPL36, EXT1, MYEOV, RNY5, CNOT6, RANBP6, BLZF1, ACKR2, ERMP1, CLPTM1L, TICAM2, MRE11, SYTL4, CASP7, UTP23, PGGT1B, MYO1B, RIPK2, OTUD6B, RAD21-AS1, PLEKHA8P1, TMEM123,
CLOCK, IFFO2, TMEM45A, RAD54B, TMEM165, SNAPC3, RIC1, LINC00342, ACHE, GRHL1, SAMD12, YWHAH, BRD10, RACK1, MTM1, OXR1, CD274, CWC15, RCL1, ANKRD36C, JRKL, SRP19, RARRES1, SYTL2, SAMD9,
RAD21, ORC4, MED30, MIEN1, NEDD9, VIRMA, PRSS27, PLGRKT, TMEM65, LOC100130746, ATMIN, CCND1, EXOC3, TCAP, SLC20A2, MIR4728, GJA9, CHML, KDM4C, MORC2-AS1, STK35, ATAD2, TWF1, OTUD6B-AS1, C4orf36,
SRD5A3, TAB3, PITPNB, TGFB2, UHRF2, TTC39B, PGAP3, COMMD10, ERBB2, PRELID3B, JAK2, PGM2L1, ZFP62, BRMS1L, PTGES, AUNIP, ACOT9, TTC9, GCNT1, MTERF3, RIT1, PIGA, YTHDC2, LOC100506411, SNORA14B,
FRK, VPS35, ESRP1, SNX30, AKTIP, SLC1A1, ALDH1A3, POLR2K, BRIP1, MAPK1, LIN54, AURKA, MAP2K1, CFAP157, RP2, CNTLN, CCDC47, CDR2, LTO1, ZCRB1, RAD23B, LURAP1L, CDH3, BLOC1S3, CTNND1,
STK38, TAP2, YAP1, GRK6, OAT, IWS1, BRWD1, SECTM1, NBPF10, SIRPB2, MORC3, MYL12A, TMEM41A, CCDC127, PDP1, TMX2-CTNND1, ATF3, PSMD12, CD24, RND3, RHBDL2, GFOD2, FAM111A, OTUB2, PPHLN1,
NCOA7, POLB, RAB22A, GGCT, ZNF695, SNORD95, TMEM170A, LOC100507546, GRAMD2A, ZNG1E, SLC9A3-OT1, USP16, PUDP, TRIM34, SLC31A2, CMC2, TFRC, NSFL1C, CDS1, EXOC3-AS1, DCUN1D5, ELOVL6, REEP5, CMTR2, HMGB3,
SNAP29, APOBEC3A, ZDHHC21, NANOS1, NEK2, PDLIM5, FLJ23867, PEX11A, UBE2L3, RAB14, CEP89, SDAD1, ZC2HC1A, MUC3B, CAPN2, USP10, DERL1, ELF3, EIF3E, TVP23B, CPPED1, NFIB, MUC20, LASP1NB, MYO6,
PLS3, BAZ1A, CENPN, MIR4723, UBE2G2, UBE2W, KDM4D, CDK16, FAM47E-STBD1, LOC100287290, GINS4, PRICKLE1, MRPL13, SMARCA2, ADAT1, SRSF8, RNASEL, FXYD5, HPF1, OXSR1, PPP1R3D, STBD1, NDUFS6, MAP3K13, TANC2,
DECR1, SHCBP1, MTBP, CENPQ, VAPB, RNF115, TRIM6-TRIM34, SH3RF1, TRIM7, SPAG1, ANO1, LAPTM4B, KPNA2, CAMK2N1, ZMPSTE24, AP1G1, NTAQ1, NUDT19, PTPN3, FERRY3, APOBEC3B, POLR3C, RAB9A, TMEM51, LINC01547,
GSDMA, RIF1, FIRRM, GOLGA7, SLC22A5, TBPL1, KIAA1671, CENPI, PABPC3, CHP1, BIRC2, APOL6, PLAAT4, MUC3A, CASP6, TENT4B, UBQLN4, ZNF281, CRKL, SLMO2-ATP5E, CRYBG1, LINC01278, TYW2, USP9X, ZNF823,
CCDC112, DGCR11, SP3, CDCP2, RTKN2, RAB12, SLC9A7, DCAF13P3, C3orf52, CDKL5, ULBP2, TMOD3, KIAA0513, SLC37A1, GALNT3, USP53, SYDE2, ZNF146, ZNF19, TPPP, NBPF8, DPY19L4, LIN9, MAP2K4, PITRM1,
GNE, LOC644936, UBQLN1, IRF1, RALB, ARHGAP5, PLP2, BSX, SNORA50A, MMADHC, STS, TMEM51-AS1, OGFOD1, NIPAL1, OTUD7B, RND1, EIF5AL1, RPS6KA3, FUNDC1, FKBP4, CLDN1, SLC25A24, OSGIN2, CCDC82, SNAPC5,
TMC5, GBP1, NUBPL, SBDS, UBA6, FAM111B, SLAIN2, AAK1, DSCC1, FAM91A1, RNF39, SHROOM3, ATG12, SPTLC1, OSR2, LOC728975, WDR44, C8orf76, MGAT4A, CCNE2, NUDCD1, PAFAH2, PRPF3, DIAPH3, THAP9-AS1,
STAT4, C1orf116, LONRF3, EFR3A, DCUN1D1, SRP54, GOLM1, OCLN, PPFIA1, ERRFI1, NELFCD, ZDHHC7, ETV3, DUSP10, ARID4B, SNORA72, CFDP1, HEBP2, PHEX, CRABP2, NTN4, MAPKAPK2, REPS2, VPS13B, MIR4775,
ACVR2A, TMEM33, CRISPLD2, LPCAT1, BCL2L2, ATG4A, DTX4, MYD88, LOC100128908, VDAC3, PTPRH, C14orf119, DCAF4, TAGLN2, GAN, SYNJ1, PGBD2, PLEKHG1, DDIAS, CMPK1, CARINH, SOX4, TPD52, RAE1, LOC100505549,
PP2D1, GDAP2, LRRC1, ODR4, MMGT1, FAM217B, RBM23, PARP12, SEC24B, AURKAP1, RHPN2, TAP1, TRIM52-AS1, RIDA, PEX13, ORC6, IRAK4, RTF1, ATP6V1C1, UBR3, PLEKHB2, NRIP1, GPCPD1, KLHL8, NPTN,
BTNL9, MIR4720, ZHX1-C8orf76, TMEM191A, SLC35A2, MAPK14, TBC1D31, AP3M2, NIPAL2, PITRM1-AS1, TUG1, FAM20B, ISG20L2, HDGF, TMEM182, PTPN13, PPP1R2B, EFCAB10, ZNF165, ZDHHC5, ITPKC, KAT6A, PAIP1, SORT1, PLEKHF2,
DAPK2, TMEM267, SNX16, SCPEP1, PHKA1, PUS10, FAM3C, CDC6, PTDSS1, CCDC186, SPAG5, GRSF1, KLHDC4, SRGAP3, RIOK3, NKIRAS1, ODF2L, MED17, EFNA5, SP6, RHEB, RNF19A, PGCKA1, SPRTN, CNEP1R1,
PLPP3, PTAFR, MTDH, ZHX2, SNORA2C, UTP25, FAHD2A, KARS1, IL13RA1, CDH1, MYL12B, TGFBR1, DONSON, MRPL1, GOLGA4, STX12, PUS7L, RPGRIP1, SLFN5, ZSCAN12P1, PPP4R2, BROX, TSPAN6, STRN3, PGM2,
MIR3653, SRPK1, NCKAP1, MOB1B, PSMB8-AS1, RBM12B, IQGAP3, RAD51, HEATR3, H3-5, TJP2, GNAQ, SNX31, VMA12, TFAP2C, FADD, CEP135, PRIM2, PTGER4, SAT1, MED14, TMEM184C, SRP72, COTL1, SNORD125,
SLC25A43, MIR4657, GOLPH3, YAF2, RBM12B-AS1, HDIP1, RBM18, B4GALNT3, ADAM10, KRT10, GCNT2, SPIN1, RBM41, ST3GAL1, SEC31A, DCBLD1, PCED1B, FXYD3, F3, NBN, THAP1, PHKB, GSTCD, TMEM40, H2BC21,
AMD1, TMEM50B, CDYL, UBE2A, TRMT10A, EPC2, ZNF28, KLF6, LCTL, MIR555, IRAG1, ZNF530, AMMECR1L, RAD51AP1, SPTSSA, ABCA12, STK39, BRCC3, RNF139, TNFAIP1, VLDLR, C5orf34, DCAF13, WDR88, CLDN4,
UGP2, CCT8, SLC25A46, NOL11, PLAUR, ULBP3, TIGD2, NAMPT, AFDN, RINT1, MOSPD1, FBXO9, RCAN1, METTL18, SUMO3, SLC22A20P, GAREM1, STAT3, LAMP2, ZNG1A, BMS1P20, CCZ1B, MAL2, NKRF, PJA1,
NMI, CBR3-AS1, SPC25, TEX28, SLMAP, RAI14, LRIF1, DHRS3, VPS45, PPP1CB, LOC124685, F2RL1, STIM1, STIL, STX3, RYBP, KIF4B, LOC100288842, ARHGAP5-AS1, BEND7, CCDC43, RAB25, PSMA6, OSBP2, STRN,
MAML2, ZC3H8, LOC100128130, PFKFB3, MYO5B, GINS2, IPPK, RBM47, RHOV, NUSAP1, ELL2, CSRP1, OSMR, CEP43, MARVELD3, LOC100130331, H2BC20P, SMS, LOC100093631, ZWILCH, CASP10, ACTR3, HMGN1, SYT12, MGAT1,
MFAP3L, ZNF442, ARHGAP11A, YES1, PPP4R1, TUFT1, LRRC57, SCML1, TSLIG2, ARFGEF1, ARL8A, PICALM, CHMP2B, BPNT1, CAPN1, ANLN, ATL2, WFDC3, UBE2H, UBQLN2, KDM6A, PSTPIP2, FBXO34

Low expression (869):
RNF26, PDE8B, DNAJC4, ANP32E, NPM3, TEX56P, LRRCC1, POGLUT1, NME4, CD320, FAM135A, DCAF8, LOC100652758, CPNE1, ECI2, MCMDC2, TMX3, TMEM35B, ANKRD24, SEPTIN1, MED16, LINC00926, HSD17B4, KLHDC1, SPAG4,
MIR658, SNORA60, WDR18, GTF2F1, RPL23AP53, DDR2, C2CD5, TNFRSF13C, NUDT22, PER1, TRIM68, LOC100129534, DDX11-AS1, ZNF197, ACTL10, NDUFB8, TFAP2E, ARAP1, SCAND1, ROMO1, CCNI2, MIR4746, OGFOD2, ALG12, NAGPA-AS1,
ATG16L2, KCNH3, RTCB, ABHD14A, PDE4C, ZDHHC4, ESD, ZNF251, ALAS1, P4HTM, MORN4, UQCC1, NDUFV1, TMEM220, MEGF11, SF3A2, PLIN5, SNHG11, MANBAL, ARHGAP9, LRRC24, LONP1, KEAP1, LOC653160, ZFTRAF1,
RNF126, LRRC14, NCAPH2, MAP2K2, MIR106B, IFT140, C8orf82, NNT, LOC100134368, ZNF506, LCMT2, FGD5, TMPRSS6, LINC01465, HERC2P10, MAPDA, TMEM259, SPAG8, LINC01530, UBXN6, SMARCD1, POLR2E, GPAA1, NPIPA3, PRH1-PRR4,
ELOB, AZIN2, SELENOO, UNKL, LOC654841, RSAD1, MST1P2, PPM1M, LOC440028, ATP9B, FLJ45513, KATNAL2, UBL7, TBX6, PAQR8, TPGS1, D2HGDH, AMDHD1, ZNF512, DEAF1, RETREG2, HLA-L, MBD6, GATD3, LYL1,
TMEM266, DLG4, KIF28P, ACADS, ARRDC4, ATP5MC2, PDK2, NDUFA6-DT, CYC1, AGBL5, ATP2A3, GLI4, TBC1D32, ENTPD6, LOC100130027, SLC4A1, CBR1, CATSPER2, PPP6R2, ARFIP2, DGKA, PEX10, LOC100506023, LBX2, MTG1,
SOX12, ACAD10, TIGD4, PYROXD1, OAZ1, MIR4800, POLRMT, MYG1, ABI2, ATP5F1D, PIDD1, SPATS2, CST3, MAP2K7, MLST8, LOC100507071, PROCA1, ZNF516, ALKBH7, SCCPDH, MFF, ERGIC3, TMEM121, MCRS1, COPS7B,
NFATC1, HDAC10, RASIP1, SPPL2B, CCDC85B, TRABD, G6PC3, LOC100287049, SNPH, TRAPPC5, H1-10-AS1, SNX17, ERICH6, ZNF865, ABHD13, MIR4737, NAPB, KAT14, SLC7A5P2, MAGED1, SCO2, LOC100133286, DCP1B, GPR68, IKZF4,
NDUFA11, SPNS1, LOC100130691, FCGRT, PET117, RFNG, CEP290, PGAP1, TMEM231, NPAS1, TFCP2, ZNF37BP, MIR1307, SETD9, DGLUCY, MIR2277, NDST2, PI4KAP1, CRYGS, STAR, CAPRIN2, DENND6B, LIG4, TIGD5, PHPT1,
TNFSF13B, CLPP, SLC35H1, CMTM7, AAAS, CHRM4, RPL28, IGFALS, APLN, LRP4, TMEM161A, MTURN, PARD6G-AS1, DNAJC14, CRNKL1, PRH1, ZNF740, SBF1, OSCAR, FBXL15, FUS, MPG, MRPL53, ZNF428, STPG3,
BAIAP2L2, CHIC1, CDHR5, DVL2, TAS2R20, MBD3, MZT2A, ANP32A-IT1, CELA2B, MICOS13, DNM1L, TBC1D10C, ACSS1, MRPL23, BLTP3B, RPL8, SGTA, ARAP1-AS2, IQCN, CBARP, ZNF264, PLCL2, SLC5A4, VPS28, RPS21,
JRK, NDUFS8, TMEM175, LOC100506922, SSBP4, NUBP2, CHST5, ASB1, PREPL, NIM1K, MIR616, WBP11P1, FKBP8, EFEMP2, ABHD12, ANAPC5, ARID3A, SHARPIN, LOC100133039, RPL37A, CROCCP2, FAAP100, FCER1G, RECQL, LARGE1,
FIBP, ZNF668, CIRBP-AS1, APMAP, SYNGAP1, GUCA1B, SMARCA5-AS1, DCHS1, KLHDC9, FAM131A, METTL26, NCDN, CYBA, PGF, GATD1, SMG1P5, ZNF444, LOC654342, PCBP1-AS1, HCFC1R1, CLCN7, TMEM117, FAM186B, AAR2, ST6GALNAC4,
ASIP, MPZ, RAB11B-AS1, NXT1, NACAD, IFT172, ARV1, RILPL2, PLPPR3, PARP3, FAM174C, ECHDC1, ROM1, MXD4, RHOT2, MMP11, MRPL34, CRTC1, DLX2, LOC100507283, MRPL10, LTBP4, PPP4C, RPLP2, INO80B-WBP1,
DLEU2L, SNORD55, WDR24, LOC145783, MARVELD1, CTDSP1, ARL6IP4, SLC33A2, ATM, INTS13, MROH8, LOC100270804, PLA2G6, TADA3, HAGHL, MAPK12, REX1BD, SEC24C, LDHB, NCR3LG1, MAN2C1, BBS1, GPT, JPH4, FAAP20,
TRPC4AP, PGBD1, AHCY, STEAP2, SIRT6, SKOR1, NAP1L1, UAP1L1, PDE4A, CYP4V2, PLPP5, MLLT1, EEF2, SLC3A1, APBA3, RPTOR, TMCO6, LRRC56, SH2D5, SCARF1, ANKS6, TRMT2A, SNX19, ANXA2R, PPAN-P2RY11,
TPSG1, MCAT, CSNK1E, IDH1-AS1, SNUPN, ZFYVE28, SMIM26, EFHC1, ZBTB7A, LINC01126, ZNF446, TIMM44, ITPKA, MIB2, SHMT2, XRN2, BCKDK, AEBP2, POLM, SREBF2, RPS2, KAZALD1, GSTP1, CACTIN, ZFP41,
TGFBR3L, NDUFB7, RAB11B, TRAF7, STX2, UNC119B, EDEM2, ZNF337, RPL36, RPL3, GADD45GIP1, GGA1, SMG1P1, NECTIN3, THOP1, ANAPC13, CLCN6, UQCR11, UBXN1, NT5C, PFKL, RITA1, COX6A1, MIR564, SEMA4G,
ZSWIM8, REEP2, ZNF628, FBXW8, VARS2, N4BP2L1, LOC728613, ANTKMT, EML3, USP30-AS1, ERI3, XAB2, TUBGCP6, TIMM13, POU6F1, MCM2, C20orf144, GZF1, TMEM222, DNHD1, CRELD2, CREBL2, COXFA4L2, TMPRSS9, METTL22,
LOC100506804, ZNF775, EXOSC4, NDUFS7, DHX35, NPHP3-AS1, PCBP2, LMNTD2, MMS19, STK16, B3GNT7, FBXW5, ZNF517, AGPS, PDCD4-AS1, FBXL8, PYGB, CROCC, NOXRED1, PTPRG-AS1, RBBP9, MRPS16, ODAD3, RECQL4, CCAR2,
ZBTB17, SETD1A, CNNM2, MIR1244-2, LRP4-AS1, MAPKBP1, CACTIN-AS1, PAN2, CUL7, HSPA13, BCL2, RALY, AGBL2, SPATA24, CHKB, CHERP, SLC39A14, PLXND1, PIN1, PRMT1, DDX11, EEF1B2, KBTBD4, NLRC3, TONSL,
TPCN2, CTNNBL1, MADD, CFL1P1, MYL6B, LY6G5C, SRRM5, LRP1, SPRED3, CDK5RAP1, ADCY10, CPSF1, CSTPP1, IVD, LBX2-AS1, SNRNP70, EIF4B, FGFR1OP2, SLC24A5, RPLP1, SATB1, HYOU1, SNHG33, MIR186, RBM12,
SLC26A10P, PSPN, RAVER1, SNU13, LOC171391, UBE2M, SRSF9, TNFRSF6B, ATG4B, AGAP11, SLC49A3, EEF1D, RDH5, TMEM106C, STK11IP, TRIM66, MVK, SH2B1, ZNF655, SHF, ARL14EP, COX15, UBTF, THAP4, UBFD1,
SPRN, CMAS, ZSWIM8-AS1, PUS3, L3MBTL1, TMUB1, PROB1, DUS3L, ANO7, TRIM9, FKBP10, TAF10, TRIM28, RPS5, AKAP19, RFX2, ZNF414, H1-10, TNKS, KHSRP, FAM168A, XPA, KLRA1P, WBP11, ABCD4,
BORCS7-ASMT, ADPGK-AS1, MAF1, EIF2B1, STK40, HEXD, AJM1, SLC25A22, STRAP, PCSK4, SLC60A1, DOK1, PRR7, DDN, LETMD1, RPS19BP1, IPO8, SDHAP3, EP400P1, VPS37D, MAP1LC3A, NAGPA, MRPS34, NME9, DUSP28,
B4GALT7, C1orf122, TBC1D17, HCN2, KXD1, STUB1, TMPO-AS1, DYNLRB1, NCOR2, HNRNPA0, DOHH, DNAH3, ARL10, FKBP1B, SUMO1, PLEKHJ1, PYCR1, ZNRF2P1, HDGFL2, ZNF426, LOC692247, MRNIP, NCLN, LANCL1, E2F5,
HIC1, CDK11B, WIZ, CDKN1B, SERF2, LUC7L, NDUFB10, CAD, EIF3F, CRPPA, AMDHD2, ACAD8, KCTD13, ZBTB45, ARSA, COPZ2, CHST14, CCDC86, TNFSF12, ZNF787, PAM16, ARMC6, MYH7B, PCED1A, YJEFN3,
P2RY11, E2F1, SIGMAR1, SLC2A13, THBS4, RNF40, ACAD11, RAPGEFL1, EXTL2, HERC2, CTU1, MAFG-AS1, RBCK1, LMF2, RPS9, LOC100508329, TNPO2, DUSP2, GLI1, ZFYVE27, SEC24B-AS1, CNPY2, RPL23AP64, FCHSD1, ZNF579,
CACNB2, DTD1, NAA60, TUFM, LOC728024, VEGFB, EP400, TARBP2, TOP1MT, TELO2, PCM1, POLG, PILRA, ALS2, MRPS27, KANK3, PPAN, CAMK1, PFKM, CCDC157, MIR1229, MPP1, DXO, WFIKKN1, ZNF133,
RILP, QTRT1, CCNDBP1, ANKDD1A, AMN1, EFCAB12, RPL19, TM9SF4, LDAH, COPS6, DDX41, MSANTD2, TYK2, HNRNPA3, MAPK8IP3, BOLA2B, MIR3652, RPS15, PRR22, CCHCR1, FAM229A, SLC25A34, ZNF689, INO80B, MMAB,
HPDL, BEND3P3, KDM4B, WBP1, GAREM2, CCDC78, PIM3, DGUOK, NABP2, DPY19L2P2, BAZ2A, COL4A3, LOC100129361, MGRN1, ENO3, FADS1, SLC26A1, VPS39, SYS1-DBNDD2, WASHC1, POLR3H, TBL1X, SNORA71A, TNK2, TGIF2,
NPPA-AS1, PARVB, UBA52, MFSD11, HMG20B, STK36, MXRA8, FRA10AC1, SAMD14, PRRT3, RBM14, SMYD3, RBX1, MIRLET7D, PYCR2, TEX22, UQCRC2, SMARCC2, STK11, ATIC, ISCU, ODC1, HIGD2A, LSM7, FYRD1,
OXCT1, STK25, SUMF2, ELP3, GK, DPYSL3, CHKB-CPT1B, MIR1254-1, SLC16A1-AS1, OGG1, PAGR1, MST1, ZNF658, PBX2, TAMALIN, ATXN2L, PHF20, TPP1, NT5C3B, CASKIN1, ZNF771, MDK, WDR90, B3GNT1, AFMID,
NICOL1, PFAS, THRA, HNRNPA1, MIEF1, PHYKPL, SGSM3, RUSF1, SNRPB2, MARCHF8, TLE5, TACR2, GPANK1, HTRA2, SRRT, UROD, NDUFB2-AS1, MGC72080, FGF7P3, AMBRA1, HOXA-AS3, ZNF876P, KIFC2, CEP250, OXLD1,
ATOX1, WDR83, RANBP3, MMP25, LOC100506674, IRAK1BP1, ATP6V0C, MPI, TAB1, FLYWCH1, INO80E, C19orf53, MRPL43, FAM120B, ODAD4, PCOLCE-AS1, ZDHHC2, ATG13, HGS
